Panel: Congenital anomalies of the kidney and urinary tract (CAKUT) Nonsyndromic
Species: Homo sapiens
Database: PanelApp Australia gene panels (green: diagnostic grade; amber: borderline; red: low evidence)
Description: This panel was developed and is maintained by VCGS, and is part of the KidGen CAKUT SuperPanel.
Parent terms: is a Renal and urinary tract disorders

Genes on the panel (46):
- ZNG1A (Zn regulated GTPase metalloprotein activator 1A): red, (biallelic; CAKUT) PMID:31862704
- SOX17 (SRY-box transcription factor 17): red, (monoallelic; Vesicoureteral reflux 3; OMIM #613674) PMID:20960469
- BICC1 (BicC family RNA binding protein 1): amber, (both monoallelic and biallelic; Multicystic dysplastic kidney, MONDO:0015988; polycystic kidney disease, MONDO:0020642)
- WNT4 (Wnt family member 4): red, (biallelic; SERKAL syndrome; OMIM #611812) PMID:18179883
- UPK3A (uroplakin 3A): red, (unknown; Congenital anomaly of kidney and urinary tract, MONDO:0019719)
- PAX2 (paired box 2): green, (monoallelic; Papillorenal syndrome, MIM# 120330; Renal coloboma syndrome, MONDO:0007352) PMID:21654726 PMID:24676634
- CHRNA3 (cholinergic receptor nicotinic alpha 3 subunit): green, (biallelic; Bladder dysfunction, autonomic, with impaired pupillary reflex and secondary CAKUT, MIM# 191800) PMID:31708116
- SLC20A1 (solute carrier family 20 member 1): green, (monoallelic; Bladder-Exstrophy-Epispadias Complex (BEEC), MONDO:0017919, SLC20A1-related) PMID:32850778 PMID:27013921
- CHD1L (chromodomain helicase DNA binding protein 1 like): red, (monoallelic; CAKUT) PMID:22146311 PMID:24429398
- DSTYK (dual serine/threonine and tyrosine protein kinase): amber, (monoallelic; Congenital anomalies of kidney and urinary tract 1, MIM# 610805) PMID:23862974 PMID:37746849
- FGF20 (fibroblast growth factor 20): amber, (biallelic; Renal hypodysplasia/aplasia 2, MIM#615721) PMID:22698282
- SOX11 (SRY-box transcription factor 11): amber, (monoallelic; Congenital abnormalities of the kidneys and urinary tract) PMID:29459093 PMID:24886874
- TBC1D1 (TBC1 domain family member 1): green, (monoallelic; CAKUT) PMID:26572137
- WNT9B (Wnt family member 9B): amber, (biallelic; Renal agenesis/hypoplasia/dysplasia, no OMIM #)
- NPHP3 (nephrocystin 3): green, (biallelic; Renal-hepatic-pancreatic dysplasia 1, MIM# 208540)
- FGF8 (fibroblast growth factor 8): red, (monoallelic; Hypogonadotropic hypogonadism 6 with or without anosmia; OMIM #612702)
- LIFR (LIF receptor subunit alpha): green, (monoallelic; CAKUT MONDO:0019719, LIFR-related) PMID:28334964 PMID:38025229
- BCORL1 (BCL6 corepressor like 1): amber, (x-linked; Congenital anomaly of the kidney and urinary tract, MONDO:0019719, BCORL1-related)
- PTCH1 (patched 1): amber, (monoallelic; Exstrophy-epispadias complex MONDO:0017919, PTCH1-related)
- TBC1D31 (TBC1 domain family member 31): red, (biallelic; congenital anomaly of kidney and urinary tract MONDO:0019719, TBC1D31-related) PMID:37468454
- GATA3 (GATA binding protein 3): green, (monoallelic; Hypoparathyroidism, sensorineural deafness, and renal dysplasia, MIM# 146255) PMID:10935639 PMID:11389161
- LRIG2 (leucine rich repeats and immunoglobulin like domains 2): green, (biallelic; Urofacial syndrome 2, MIM# 615112) PMID:23313374 PMID:27855655
- TRAP1 (TNF receptor associated protein 1): green, (biallelic; Syndromic disease, MONDO:0002254, TRAP1-related) PMID:24152966
- CDX2 (caudal type homeobox 2): green, (monoallelic; Genetic multiple congenital anomalies/dysmorphic syndrome, MONDO:0043005; Congenital abnormalities of anus, renal and urogenital system, vertebrae and/or the li) PMID:29177441 PMID:34671974
- HPSE2 (heparanase 2 (inactive)): green, (biallelic; Urofacial syndrome 1 MIM#236730) PMID:25145936 PMID:23313374
- BMP7 (bone morphogenetic protein 7): red, (monoallelic; Congenital abnormalities of the kidneys and urinary tract) PMID:24429398
- RET (ret proto-oncogene): green, (monoallelic; CAKUT MONDO:0019719, RET-related) PMID:22729463
- TNXB (tenascin XB): red, (monoallelic; Vesicoureteral reflux 8, MIM# 615963) PMID:23620400
- TBX18 (T-box transcription factor 18): green, (monoallelic; Congenital anomalies of kidney and urinary tract 2, MIM# 143400) PMID:26235987
- ARID3A (AT-rich interaction domain 3A): amber, (monoallelic; Congenital anomaly of kidney and urinary tract, MONDO:0019719, ARID3A-related) PMID:40774958
- FOXC1 (forkhead box C1): green, (monoallelic; Congenital anomalies of the kidney and urinary tract (CAKUT),MONDO:0019719, FOXC1-related) PMID:9792859
- CDC5L (cell division cycle 5 like): red, (monoallelic; Congenital abnormalities of the kidneys and urinary tract) PMID:24429398
- FGFR1 (fibroblast growth factor receptor 1): red, (unknown)
- HOXB6 (homeobox B6): red, (unknown)
- SRGAP1 (SLIT-ROBO Rho GTPase activating protein 1): amber, (monoallelic; CAKUT, MONDO:0019719, SRGAP1-related) PMID:26026792
- GREB1L (GREB1 like retinoic acid receptor coactivator): green, (monoallelic; Renal hypodysplasia/aplasia 3, OMIM# 617805) PMID:29100091
- NPNT (nephronectin): green, (biallelic; Renal agenesis, MONDO:0018470, NPNT-related) PMID:34049960
- ITGA8 (integrin subunit alpha 8): green, (biallelic; Renal hypodysplasia/aplasia 1, MIM# 191830) PMID:24439109
- SIX2 (SIX homeobox 2): red, (monoallelic; CAKUT, MONDO:0019719, SIX2-related) PMID:24429398
- HOXA4 (homeobox A4): red, (unknown)
- HNF1B (HNF1 homeobox B): green, (monoallelic; Renal cysts and diabetes syndrome, MIM# 137920)
- GFRA1 (GDNF family receptor alpha 1): green, (biallelic; Renal hypodysplasia/aplasia 4, MIM# 619887) PMID:33020172 PMID:34737117
- BNC2 (basonuclin zinc finger protein 2): green, (monoallelic; Lower urinary tract obstruction, congenital; OMIM #618612)
- SLIT2 (slit guidance ligand 2): amber, (monoallelic; CAKUT MONDO:0019719, SLIT2-related) PMID:26026792 PMID:15130495
- ROBO2 (roundabout guidance receptor 2): green, (monoallelic; Vesicoureteral reflux 2 - MIM#610878; CAKUT) PMID:18235093 PMID:19350278
- UMOD (uromodulin): red, (unknown)
